Cushing Syndrome
Homo sapiens, DisGeNET, curated associations

UMLS: C0010481
Class: Disease or Syndrome

Associated genes (6):
- CRH (corticotropin releasing hormone): score 0.60; CTD; 1 papers
- POMC (proopiomelanocortin): score 0.40; CTD; 2 papers
- PRKAR1A (protein kinase cAMP-dependent type I regulatory subunit alpha): score 0.40; CTD; 2 papers
- PRKACB (protein kinase cAMP-activated catalytic subunit beta): score 0.31; CTD; 1 papers
- USP8 (ubiquitin specific peptidase 8): score 0.30; ORPHANET; 1 papers
- CDH23 (cadherin related 23): score 0.30; ORPHANET; 1 papers
